TBC1D1 (Homo sapiens): relations recorded in curated interaction databases

TBC1D1 interacts with AGO2 (BioGRID) [PMID 29955039]; APPL2 (IntAct) [PMID 24879834]; ATF2 (BIND) [PMID 15546613]; ATG16L1 (BioGRID) [PMID 37689310]; BARD1 (BioGRID) [PMID 22990118]; CALM1 (IntAct/BioGRID) [PMID 32296183, 33961781, 35271311]; CALM2 (IntAct/BioGRID) [PMID 32296183, 33961781, 35271311]; CALM3 (IntAct/BioGRID) [PMID 32296183, 33961781, 35271311]; CBY1 (IntAct/BioGRID) [PMID 27173435]; CCDC185 (IntAct/BioGRID) [PMID 32296183]; CGN (IntAct/BioGRID) [PMID 27173435]; CHUK (BIND) [PMID 15494311]; CWF19L2 (IntAct/BioGRID) [PMID 32296183]; DDX39A (BioGRID) [PMID 32393512]; DYNC1I2 (BioGRID) [PMID 28718761]; E2F1 (BIND) [PMID 11799067]; E2F4 (BIND) [PMID 10766737, 11799067, 15525513, 15782160]; EFHC2 (IntAct/BioGRID) [PMID 32296183]; ELFN2 (BioGRID) [PMID 33961781]; EP300 (BIND) [PMID 15315758, 15494311]; FAM161A (IntAct/BioGRID) [PMID 32296183]; FAM50B (IntAct/BioGRID) [PMID 32296183]; FAM9B (BioGRID) [PMID 33961781]; GABARAPL1 (BioGRID) [PMID 22354992]; GCG (IntAct) [PMID 24239544].
TBC1D1 interacts with GIGYF1 (IntAct/BioGRID) [PMID 27173435]; GMCL1 (IntAct/BioGRID) [PMID 32296183]; GNB2 (BioGRID) [PMID 37689310]; H3-3A (BIND) [PMID 15616580]; H3-3B (BIND) [PMID 15616580]; H3-4 (BIND) [PMID 15494311]; H4C1 (BIND) [PMID 15616580]; H4C11 (BIND) [PMID 15616580]; H4C12 (BIND) [PMID 15616580]; H4C13 (BIND) [PMID 15616580]; H4C14 (BIND) [PMID 15616580]; H4C15 (BIND) [PMID 15616580]; H4C16 (BIND) [PMID 15616580]; H4C2 (BIND) [PMID 15616580]; H4C3 (BIND) [PMID 15616580]; H4C4 (BIND) [PMID 15616580]; H4C5 (BIND) [PMID 15616580]; H4C6 (BIND) [PMID 15616580]; H4C8 (BIND) [PMID 15616580]; H4C9 (BIND) [PMID 15616580]; HDAC3 (BIND) [PMID 15494311]; HNRNPL (BioGRID) [PMID 28611215]; HOXC8 (IntAct/BioGRID) [PMID 32296183]; HSF2BP (IntAct/BioGRID) [PMID 32296183]; HSPB1 (IntAct/BioGRID) [PMID 25277244].
TBC1D1 interacts with IKBKB (BIND) [PMID 15494311]; INS (IntAct) [PMID 24239544]; IRF3 (BIND) [PMID 15315758, 15502848]; JUN (BIND) [PMID 15546613]; KCTD3 (IntAct/BioGRID) [PMID 27173435]; KIF13B (IntAct/BioGRID) [PMID 27173435]; KRT75 (IntAct/BioGRID) [PMID 32296183]; KSR1 (IntAct/BioGRID) [PMID 27173435]; L3MBTL3 (IntAct/BioGRID) [PMID 32296183]; LHX8 (IntAct/BioGRID) [PMID 32296183]; LNX1 (IntAct/BioGRID) [PMID 32296183]; LZTS1 (IntAct/BioGRID) [PMID 32296183]; MAP1LC3A (BioGRID) [PMID 22354992]; MBD1 (BIND) [PMID 14633992]; MBD2 (BIND) [PMID 14633992]; MCRS1 (IntAct/BioGRID) [PMID 32296183]; MECP2 (BIND) [PMID 14633992]; NCOR2 (BIND) [PMID 15494311]; NFKB1 (BIND) [PMID 15494311]; PNKP (IntAct/BioGRID) [PMID 32296183]; POLR2A (BIND) [PMID 15494311]; PRNP (BioGRID) [PMID 36543142]; RAB11A (BioGRID) [PMID 34079125]; RBL2 (BIND) [PMID 10766737, 15525513]; RELA (BIND) [PMID 15315758, 15494311].
TBC1D1 interacts with RIN1 (IntAct/BioGRID) [PMID 32296183]; ROR1 (IntAct/BioGRID) [PMID 23153538]; SFN (IntAct) [PMID 36931259]; SMAD2 (BIND/IntAct/BioGRID/HPRD) [PMID 15231748]; SPX (BioGRID) [PMID 33961781]; SYTL4 (IntAct/BioGRID) [PMID 32296183]; TBC1D4 (BioGRID) [PMID 33961781]; TCEA2 (IntAct/BioGRID) [PMID 32296183]; TNNC2 (IntAct/BioGRID) [PMID 32296183]; TRIM67 (BioGRID) [PMID 36215168]; TSGA10IP (IntAct/BioGRID) [PMID 32296183]; TXLNA (IntAct/BioGRID) [PMID 32296183]; UBE2E2 (IntAct) [PMID 19549727]; VIRMA (BioGRID) [PMID 29507755]; VPS52 (IntAct/BioGRID) [PMID 32296183]; YWHAB (IntAct/BioGRID) [PMID 24255178, 28514442, 33961781, 35271311, 36931259]; YWHAE (IntAct/BioGRID) [PMID 17979178, 19608861, 35271311, 36931259]; YWHAG (IntAct/BioGRID/HPRD) [PMID 15324660, 28514442, 33961781, 35271311, 36931259]; YWHAH (IntAct/BioGRID) [PMID 17979178, 28514442, 33961781, 35271311, 36931259]; YWHAQ (IntAct/BioGRID) [PMID 28514442, 33961781, 36931259]; YWHAZ (IntAct/BioGRID) [PMID 28514442, 33961781, 35271311, 36931259]; ZBTB21 (IntAct/BioGRID) [PMID 27173435]; ZFC3H1 (IntAct/BioGRID) [PMID 28514442, 33961781]; ZFP1 (IntAct/BioGRID) [PMID 32296183].